Organism: Homo sapiens
Source: miEAA, NPInter mature

microRNAs (48):
- hsa-miR-103a-2-5p
- hsa-miR-3120-3p
- hsa-miR-495-3p
- hsa-miR-491-3p
- hsa-miR-484
- hsa-miR-493-3p
- hsa-miR-342-3p
- hsa-miR-125b-2-3p
- hsa-miR-4270
- hsa-miR-185-3p
- hsa-miR-1909-3p
- hsa-miR-1914-3p
- hsa-miR-149-3p
- hsa-miR-466
- hsa-miR-608
- hsa-miR-5688
- hsa-miR-126-3p
- hsa-miR-1253
- hsa-miR-3155a
- hsa-miR-193b-3p
- hsa-miR-2115-3p
- hsa-miR-1207-3p
- hsa-miR-550a-5p
- hsa-miR-150-3p
- hsa-miR-511-5p
- hsa-miR-3179
- hsa-miR-940
- hsa-miR-1321
- hsa-miR-661
- hsa-miR-637
- hsa-miR-944
- hsa-miR-92a-2-5p
- hsa-miR-892b
- hsa-miR-219a-1-3p
- hsa-miR-3125
- hsa-miR-3154
- hsa-miR-765
- hsa-miR-877-3p
- hsa-miR-324-3p
- hsa-miR-543
- hsa-miR-2110
- hsa-miR-1252-5p
- hsa-miR-224-5p
- hsa-miR-107
- hsa-miR-3202
- hsa-miR-589-3p
- hsa-miR-3151-5p
- hsa-miR-625-3p

microRNA set: CFL1
